Pleurodeles waltl: curated Gene Ontology annotations
Source: UniProt-GOA
Evidence codes: IC inferred by curator; IDA direct assay; ISS sequence or structural similarity

angiogenesis (biological process, GO:0001525)
- FGFR2 (Fibroblast growth factor receptor 2): involved in, ISS

animal organ morphogenesis (biological process, GO:0009887)
- FGFR2: involved in, ISS

axonogenesis (biological process, GO:0007409)
- FGFR2: involved in, ISS

bone development (biological process, GO:0060348)
- FGFR2: involved in, ISS

bone mineralization (biological process, GO:0030282)
- FGFR2: involved in, ISS

bone morphogenesis (biological process, GO:0060349)
- FGFR2: involved in, ISS

branch elongation involved in salivary gland morphogenesis (biological process, GO:0060667)
- FGFR2: involved in, ISS

branching involved in prostate gland morphogenesis (biological process, GO:0060442)
- FGFR2: involved in, ISS

branching involved in salivary gland morphogenesis (biological process, GO:0060445)
- FGFR2: involved in, ISS

branching morphogenesis of a nerve (biological process, GO:0048755)
- FGFR2: involved in, ISS

bud elongation involved in lung branching (biological process, GO:0060449)
- FGFR2: involved in, ISS

cell fate commitment (biological process, GO:0045165)
- FGFR2: involved in, ISS

cell-cell signaling (biological process, GO:0007267)
- FGFR2: involved in, ISS

digestive tract development (biological process, GO:0048565)
- FGFR2: involved in, ISS

embryonic digestive tract morphogenesis (biological process, GO:0048557)
- FGFR2: involved in, ISS

embryonic organ development (biological process, GO:0048568)
- FGFR2: involved in, ISS

embryonic organ morphogenesis (biological process, GO:0048562)
- FGFR2: involved in, ISS

embryonic pattern specification (biological process, GO:0009880)
- FGFR2: involved in, ISS

epidermis morphogenesis (biological process, GO:0048730)
- FGFR2: involved in, ISS

epithelial cell differentiation (biological process, GO:0030855)
- FGFR2: involved in, ISS

epithelial cell proliferation involved in salivary gland morphogenesis (biological process, GO:0060664)
- FGFR2: involved in, ISS

gland morphogenesis (biological process, GO:0022612)
- FGFR2: involved in, ISS

inner ear morphogenesis (biological process, GO:0042472)
- FGFR2: involved in, ISS

lacrimal gland development (biological process, GO:0032808)
- FGFR2: involved in, ISS

lateral sprouting from an epithelium (biological process, GO:0060601)
- FGFR2: involved in, ISS

limb bud formation (biological process, GO:0060174)
- FGFR2: involved in, ISS

lung alveolus development (biological process, GO:0048286)
- FGFR2: involved in, ISS

lung development (biological process, GO:0030324)
- FGFR2: involved in, ISS

lung lobe morphogenesis (biological process, GO:0060463)
- FGFR2: involved in, ISS

lung-associated mesenchyme development (biological process, GO:0060484)
- FGFR2: involved in, ISS

membranous septum morphogenesis (biological process, GO:0003149)
- FGFR2: involved in, ISS

mesenchymal cell differentiation (biological process, GO:0048762)
- FGFR2: involved in, ISS

mesenchymal cell differentiation involved in lung development (biological process, GO:0060915)
- FGFR2: involved in, ISS

mesenchymal cell proliferation involved in lung development (biological process, GO:0060916)
- FGFR2: involved in, ISS

midbrain development (biological process, GO:0030901)
- FGFR2: involved in, ISS

morphogenesis of embryonic epithelium (biological process, GO:0016331)
- FGFR2: involved in, ISS

negative regulation of transcription by RNA polymerase II (biological process, GO:0000122)
- FGFR2: involved in, ISS

odontogenesis (biological process, GO:0042476)
- FGFR2: involved in, ISS

organ growth (biological process, GO:0035265)
- FGFR2: involved in, ISS

otic vesicle formation (biological process, GO:0030916)
- FGFR2: involved in, ISS

outflow tract septum morphogenesis (biological process, GO:0003148)
- FGFR2: involved in, ISS

positive regulation of ERK1 and ERK2 cascade (biological process, GO:0070374)
- FGFR2: involved in, ISS

positive regulation of Wnt signaling pathway (biological process, GO:0030177)
- FGFR2: involved in, ISS

positive regulation of canonical Wnt signaling pathway (biological process, GO:0090263)
- FGFR2: involved in, ISS

positive regulation of cardiac muscle cell proliferation (biological process, GO:0060045)
- FGFR2: involved in, ISS

positive regulation of cell division (biological process, GO:0051781)
- FGFR2: involved in, ISS

positive regulation of epithelial cell proliferation (biological process, GO:0050679)
- FGFR2: involved in, ISS

positive regulation of epithelial cell proliferation involved in lung morphogenesis (biological process, GO:0060501)
- FGFR2: involved in, ISS

positive regulation of mesenchymal cell proliferation (biological process, GO:0002053)
- FGFR2: involved in, ISS

positive regulation of transcription by RNA polymerase II (biological process, GO:0045944)
- FGFR2: involved in, ISS

post-embryonic development (biological process, GO:0009791)
- FGFR2: involved in, ISS

prostate epithelial cord arborization involved in prostate glandular acinus morphogenesis (biological process, GO:0060527)
- FGFR2: involved in, ISS

prostate epithelial cord elongation (biological process, GO:0060523)
- FGFR2: involved in, ISS

prostate gland morphogenesis (biological process, GO:0060512)
- FGFR2: involved in, ISS

regulation of ERK1 and ERK2 cascade (biological process, GO:0070372)
- FGFR2: involved in, ISS

regulation of morphogenesis of a branching structure (biological process, GO:0060688)
- FGFR2: involved in, ISS

regulation of smooth muscle cell differentiation (biological process, GO:0051150)
- FGFR2: involved in, ISS

regulation of smoothened signaling pathway (biological process, GO:0008589)
- FGFR2: involved in, ISS

regulation of translation (biological process, GO:0006417)
- lsm14 (Protein LSM14 homolog): involved in, IC PMID:9851867

reproductive structure development (biological process, GO:0048608)
- FGFR2: involved in, ISS

squamous basal epithelial stem cell differentiation involved in prostate gland acinus development (biological process, GO:0060529)
- FGFR2: involved in, ISS

ureteric bud development (biological process, GO:0001657)
- FGFR2: involved in, ISS

ventricular cardiac muscle tissue morphogenesis (biological process, GO:0055010)
- FGFR2: involved in, ISS

RNA binding (molecular function, GO:0003723)
- lsm14: NOT enables, IDA PMID:9851867

fibroblast growth factor binding (molecular function, GO:0017134)
- FGFR2: enables, ISS

fibroblast growth factor receptor activity (molecular function, GO:0005007)
- FGFR1 (Fibroblast growth factor receptor 1): enables, ISS

cytoplasm (cellular component, GO:0005737)
- lsm14: located in, IDA PMID:9851867

extracellular region (cellular component, GO:0005576)
- WNT5A (Protein Wnt-5a): located in, ISS

nucleus (cellular component, GO:0005634)
- FGFR2: located in, ISS

ribonucleoprotein complex (cellular component, GO:1990904)
- lsm14: part of, IDA PMID:9851867
